19699293-TableS7
Homo sapiens, Harmonizome dataset GeneSigDB Published Gene Signatures

Study: PMID:19699293
Link: http://genesigdb.org/genesigdb/signaturedetail.jsp?signatureId=19699293-TableS7
Set type: PubMedID
Association: gene-PubMedID associations by PubMedID of publication reporting gene signature
Measurement: association by data aggregation

Genes (71):
- C7 (complement C7)
- SERPINE2 (serpin family E member 2)
- CAV1 (caveolin 1)
- PSIP1 (PC4 and SRSF1 interacting protein 1)
- WSB2 (WD repeat and SOCS box containing 2)
- DPYSL2 (dihydropyrimidinase like 2)
- AMACR (alpha-methylacyl-CoA racemase)
- SEC23A (SEC23 homolog A, COPII component)
- RPL14 (ribosomal protein L14)
- SAT1 (spermidine/spermine N1-acetyltransferase 1)
- SIM2 (SIM bHLH transcription factor 2)
- TRGC1 (T cell receptor gamma constant 1)
- ATP5MJ (ATP synthase membrane subunit j)
- MYOF (myoferlin)
- NME2 (NME/NM23 nucleoside diphosphate kinase 2)
- DPYSL3 (dihydropyrimidinase like 3)
- TMED3 (transmembrane p24 trafficking protein 3)
- TSPAN1 (tetraspanin 1)
- ATP6V1G1 (ATPase H+ transporting V1 subunit G1)
- NME1 (NME/NM23 nucleoside diphosphate kinase 1)
- IMPDH2 (inosine monophosphate dehydrogenase 2)
- RPLP0 (ribosomal protein lateral stalk subunit P0)
- AGR2 (anterior gradient 2, protein disulphide isomerase family member)
- TXNL4A (thioredoxin like 4A)
- CFD (complement factor D)
- EPCAM (epithelial cell adhesion molecule)
- RPS8 (ribosomal protein S8)
- CYP1B1 (cytochrome P450 family 1 subfamily B member 1)
- SLC39A6 (solute carrier family 39 member 6)
- RPS4Y1 (ribosomal protein S4 Y-linked 1)
- GGCT (gamma-glutamylcyclotransferase)
- SLIT2 (slit guidance ligand 2)
- PDLIM5 (PDZ and LIM domain 5)
- RPL12 (ribosomal protein L12)
- RGS10 (regulator of G protein signaling 10)
- FLRT2 (fibronectin leucine rich transmembrane protein 2)
- TMSB15A (thymosin beta 15A)
- RPL29 (ribosomal protein L29)
- ANGPT1 (angiopoietin 1)
- ACSM1 (acyl-CoA synthetase medium chain family member 1)
- RPS18 (ribosomal protein S18)
- UAP1 (UDP-N-acetylglucosamine pyrophosphorylase 1)
- AKR1B1 (aldo-keto reductase family 1 member B)
- ZNF146 (zinc finger protein 146)
- RPL13 (ribosomal protein L13)
- PTGDS (prostaglandin D2 synthase)
- VSTM4 (V-set and transmembrane domain containing 4)
- ANXA2P3 (annexin A2 pseudogene 3)
- TGFB3 (transforming growth factor beta 3)
- CDC42BPA (CDC42 binding protein kinase alpha)
- RBP1 (retinol binding protein 1)
- RPL36A (ribosomal protein L36a)
- HSBP1 (heat shock factor binding protein 1)
- RPS10 (ribosomal protein S10)
- SERPINF1 (serpin family F member 1)
- PAGE4 (PAGE family member 4)
- NELL2 (neural EGFL like 2)
- MAF (MAF bZIP transcription factor)
- MARCKSL1 (MARCKS like 1)
- RPL13A (ribosomal protein L13a)
- SLC25A6 (solute carrier family 25 member 6)
- HSPD1 (heat shock protein family D (Hsp60) member 1)
- RPS28 (ribosomal protein S28)
- CRYAB (crystallin alpha B)
- ZDHHC3 (zDHHC palmitoyltransferase 3)
- FOLH1 (folate hydrolase 1)
- KANK1 (KN motif and ankyrin repeat domains 1)
- S100A4 (S100 calcium binding protein A4)
- HPN (hepsin)
- RPL18A (ribosomal protein L18a)
- COL6A1 (collagen type VI alpha 1 chain)
